immunodeficiency 114
Mus musculus, Alliance of Genome Resources disease annotations

A primary immunodeficiency disease that is characterized by the onset of oral ulcers and recurrent skin and respiratory infections in early infancy and that has material basis in homozygous mutation in the SLC19A1 gene on chromosome 21q22.

Identifier: DOID:0061080
Synonyms: folate-responsive immunodeficiency 114; IMD114
Parent terms: is a autosomal recessive disease; is a primary immunodeficiency disease
Evidence codes: IEA electronic annotation

Associated genes (1):
- Slc19a1 (solute carrier family 19 (folate transporter), member 1): implicated via orthology, IEA based on SLC19A1 (Hsa)
